Organism: Candida albicans SC5314
Source: Gene Ontology annotations
Aspect: molecular function
Evidence codes: IBA biological aspect of ancestor

Genes annotated directly (1):
- CAALFM_CR10530WA (uncharacterized protein): enables, IBA

GO term: dynein heavy chain binding
Binding to a heavy chain of the dynein complex.
Identifier: GO:0045504
Parent terms: is a protein binding
